# negative regulation of blood vessel branching

Organism: Rattus norvegicus
Source: Gene Ontology annotations
Aspect: biological process
Evidence codes: ISO sequence orthology

Any process that stops, prevents or reduces the frequency, rate or extent of blood vessel branching.

Genes annotated directly (1):
- Ctnnd1 (catenin delta 1): involved in, ISO

Identifier: GO:1905554
Synonyms: down regulation of branching involved in blood vessel morphogenesis; down regulation of patterning of blood vessels; down-regulation of branching involved in blood vessel morphogenesis; down-regulation of patterning of blood vessels; downregulation of branching involved in blood vessel morphogenesis; downregulation of patterning of blood vessels
Parent terms: is a negative regulation of angiogenesis; is a negative regulation of morphogenesis of an epithelium; is a regulation of blood vessel branching
Regulates: negatively regulates branching involved in blood vessel morphogenesis
